Organism: Homo sapiens
Source: Gene Ontology annotations
Aspect: biological process
Evidence codes: IBA biological aspect of ancestor; IDA direct assay; IEA electronic annotation; IMP mutant phenotype

Genes annotated directly (7):
- GPAA1 (glycosylphosphatidylinositol anchor attachment 1): involved in, IDA PMID:29100095; IDA PMID:34576938; IDA PMID:35165458; IDA PMID:35551457; 2 more
- MPPE1 (metallophosphoesterase 1): involved in, IEA
- PGAP3 (post-GPI attachment to proteins phospholipase 3): involved in, IMP PMID:29374258; IBA
- PIGK: involved in, IDA PMID:35165458; IDA PMID:35551457
- PIGS: involved in, IDA PMID:11483512; IDA PMID:30269814; IDA PMID:34576938; IDA PMID:35165458; 1 more
- PIGT: involved in, IDA PMID:11483512; IDA PMID:12582175; IDA PMID:28327575; IDA PMID:34576938; 4 more
- PIGU: involved in, IDA PMID:31353022; IDA PMID:35165458; IDA PMID:35551457; IEA

Further genes annotated to more specific terms (25):
- ARV1 (ARV1 fatty acid homeostasis modulator)
- CWH43 (cell wall biogenesis 43 C-terminal homolog)
- DPM1 (dolichyl-phosphate mannosyltransferase subunit 1, catalytic)
- DPM2 (dolichyl-phosphate mannosyltransferase subunit 2, regulatory)
- PGAP1 (post-GPI attachment to proteins inositol deacylase 1)
- PGAP2 (post-GPI attachment to proteins 2)
- PGAP4 (post-GPI attachment to proteins GalNAc transferase 4)
- PIGA
- PIGB
- PIGC
- PIGF
- PIGG
- PIGH
- PIGL
- PIGM
- PIGN
- PIGO
- PIGP
- PIGQ
- PIGV
- PIGW
- PIGX
- PIGY
- PIGZ
- SLC30A5 (solute carrier family 30 member 5)

GO term: GPI anchored protein biosynthesis
Any process leading to the post-translational modification of a protein with a GPI anchor to achieve full functional capacity of the protein.
Identifier: GO:0180046
Parent terms: is a protein maturation
Child terms with annotated genes: GPI anchor biosynthetic process (31); attachment of GPI anchor to protein (6); GPI anchor remodelling (3)
